# lysosomal membrane

Organism: Xenopus tropicalis
Source: Gene Ontology annotations
Aspect: cellular component
Evidence codes: IBA biological aspect of ancestor; IEA electronic annotation; ISS sequence or structural similarity

The lipid bilayer surrounding the lysosome and separating its contents from the cell cytoplasm.

Genes annotated directly (7):
- lamtor3l (late endosomal/lysosomal adaptor, MAPK and MTOR activator 3 like): is active in, ISS
- lmbrd1 (LMBR1 domain containing 1): located in, ISS; IEA | is active in, IBA
- lamtor4 (late endosomal/lysosomal adaptor, MAPK and MTOR activator 4): is active in, ISS
- lamtor5 (late endosomal/lysosomal adaptor, MAPK and MTOR activator 5): is active in, ISS
- lamtor1 (late endosomal/lysosomal adaptor, MAPK and MTOR activator 1): is active in, ISS; IBA | located in, IEA
- tecpr1 (tectonin beta-propeller repeat containing 1): located in, ISS; IEA | is active in, IBA
- lamtor2 (late endosomal/lysosomal adaptor, MAPK and MTOR activator 2): is active in, ISS | located in, IEA

Genes annotated directly: located in, ISS; IEA (7):
seh1l, slc39a14, slc49a4, flcn, abcb6, tm6sf1, lrrc8e

Genes annotated directly: located in, IEA (89):
- plekhm1 (pleckstrin homology and RUN domain containing M1)
- marchf8 (membrane associated ring-CH-type finger 8)
- dram1 (DNA damage regulated autophagy modulator 1)
- bri3 (brain protein I3)
- abca2 (ATP binding cassette subfamily A member 2)
- sec13 (SEC13 homolog, nuclear pore and COPII coat complex component)
- kxd1 (KxDL motif containing 1)
- tsc2 (TSC complex subunit 2)
- vps18 (VPS18, CORVET/HOPS core subunit)
- mreg (melanoregulin)
- mfsd1 (major facilitator superfamily domain containing 1)
- slc17a9 (solute carrier family 17 member 9)
- plekhm2 (pleckstrin homology and RUN domain containing M2)
- gpr143 (G protein-coupled receptor 143)
- slc2a6 (solute carrier family 2 (facilitated glucose transporter), member 6)
- neu1 (neuraminidase 1 (lysosomal sialidase))
- kics2 (chromosome 12 open reading frame 66KICSTOR subunit 2)
- rab12 (RAB12, member RAS oncogene family)
- p2rx4 (purinergic receptor P2X, ligand gated ion channel, 4)
- abcb9 (ATP binding cassette subfamily B member 9)
- m6pr (mannose-6-phosphate receptor (cation dependent))
- tbc1d7 (TBC1 domain family member 7)
- spag9 (sperm associated antigen 9)
- tmem45b (transmembrane protein 45B)
- vps41 (VPS41, HOPS complex subunit)
- LOC101730868 (lipopolysaccharide-induced tumor necrosis factor-alpha factor homolog)
- borcs5 (BLOC-1 related complex subunit 5)
- atp6ap2 (ATPase, H+ transporting, lysosomal accessory protein 2)
- rragd (Ras related GTP binding D)
- litaf (lipopolysaccharide-induced TNF factor)
- lrrc8d (leucine rich repeat containing 8 VRAC subunit D)
- lrrc8a (leucine rich repeat containing 8 VRAC subunit A)
- rheb (Ras homolog, mTORC1 binding)
- wdr24 (WD repeat domain 24)
- mlst8 (MTOR associated protein, LST8 homolog)
- rnf167 (ring finger protein 167)
- fnip2 (folliculin interacting protein 2)
- borcs7 (BLOC-1 related complex subunit 7)
- mios (missing oocyte, meiosis regulator, homolog)
- borcs8 (BLOC-1 related complex subunit 8)
- marchf1 (membrane associated ring-CH-type finger 1)
- ap5m1 (adaptor related protein complex 5 subunit mu 1)
- atp13a2 (ATPase cation transporting 13A2)
- bloc1s1 (biogenesis of lysosomal organelles complex 1 subunit 1)
- cd63 (CD63 molecule)
- rab7a (RAB7A, member RAS oncogene family)
- abhd6 (abhydrolase domain containing 6)
- slc30a2 (solute carrier family 30 member 2)
- LOC100485343 (mucin-5AC)
- slc37a3 (solute carrier family 37 member 3)
- syt7 (synaptotagmin 7)
- tab2 (TGF-beta activated kinase 1 (MAP3K7) binding protein 2)
- slc17a5 (solute carrier family 17 member 5)
- slc15a4 (solute carrier family 15 member 4)
- tspan1 (tetraspanin 1)
- marchf2 (membrane associated ring-CH-type finger 2)
- sar1a (secretion associated, Ras related GTPase 1A)
- rnf13 (ring finger protein 13)
- slc12a9 (solute carrier family 12, member 9)
- mapkap1 (MAPK associated protein 1)
- vps11 (VPS11, CORVET/HOPS core subunit)
- fnip1 (folliculin interacting protein 1)
- litafd (LITAF domain containing)
- vps33b (vacuolar protein sorting 33 homolog B)
- lrrc8c (leucine rich repeat containing 8 VRAC subunit C)
- cd68 (CD68 molecule)
- bloc1s2 (biogenesis of lysosomal organelles complex-1, subunit 2)
- rnf152 (ring finger protein 152)
- spns1 (spinster homolog 1)
- acp2 (acid phosphatase 2, lysosomal)
- sort1 (sortilin 1)
- slc30a3 (solute carrier family 30 (zinc transporter), member 3)
- gaa (alpha glucosidase)
- vamp7 (vesicle associated membrane protein 7)
- rragc (Ras related GTP binding C)
- sar1b (secretion associated, Ras related GTPase 1B)
- vopp1 (VOPP1, WBP1/VOPP1 family member)
- tmem59 (transmembrane protein 59)
- kcnk6 (potassium channel, two pore domain subfamily K, member 6)
- vps33a (VPS33A, CORVET/HOPS core subunit)
- cdip1 (cell death-inducing p53 target 1)
- slc30a4 (solute carrier family 30 (zinc transporter), member 4)
- mtor (mechanistic target of rapamycin kinase)
- tmem106b (transmembrane protein 106B)
- cln3 (ceroid-lipofuscinosis, neuronal 3)
- slc38a7 (solute carrier family 38 member 7)
- glmp (glycosylated lysosomal membrane protein)
- tmem9b (TMEM9 domain family member B)
- LOC100498592 (lipopolysaccharide-induced tumor necrosis factor-alpha factor homolog)

Genes annotated directly: located in, IEA | is active in, IBA (25):
- arl10b (ADP-ribosylation factor-like 10B)
- arl8a (ARF like GTPase 8A)
- arl8b (ARF like GTPase 8B)
- clcn3 (chloride channel, voltage-sensitive 3)
- ctns (cystinosin, lysosomal cystine transporter)
- gpr137b (G protein-coupled receptor 137B)
- gpr137c (G protein-coupled receptor 137C)
- lamp1 (lysosomal-associated membrane protein 1)
- lamp2 (lysosomal-associated membrane protein 2)
- lamp3 (lysosomal-associated membrane protein 3)
- laptm4b (lysosomal protein transmembrane 4 beta)
- pip4p1 (phosphatidylinositol-4,5-bisphosphate 4-phosphatase 1)
- pip4p2 (phosphatidylinositol-4,5-bisphosphate 4-phosphatase 2)
- slc11a1 (solute carrier family 11 member 1)
- slc11a2 (solute carrier family 11 member 2)
- slc46a3 (solute carrier family 46 member 3)
- slc48a1 (solute carrier family 48 (heme transporter), member 1)
- slc66a1 (solute carrier family 66 member 1)
- slc66a1l (solute carrier family 66 member 1 like)
- sppl2b (signal peptide peptidase like 2B)
- tmem192 (transmembrane protein 192)
- tpcn1 (two pore segment channel 1)
- tpcn2 (two pore segment channel 2)
- trim23 (tripartite motif containing 23)
- vps16 (VPS16, CORVET/HOPS core subunit)

Genes annotated directly: is active in, IBA (25):
- clcn4 (chloride channel, voltage-sensitive 4)
- clcn5 (chloride channel, voltage-sensitive 5)
- clcn6 (chloride channel, voltage-sensitive 6)
- clcn7 (chloride channel, voltage-sensitive 7)
- cln5 (CLN5, intracellular trafficking protein)
- hps4 (HPS4, biogenesis of lysosomal organelles complex 3 subunit 2)
- hps6 (HPS6, biogenesis of lysosomal organelles complex 2 subunit 3)
- lamp5 (lysosomal associated membrane protein family member 5)
- laptm4a (lysosomal-associated protein transmembrane 4 alpha)
- LOC105948244
- LOC108645255 (tyrosine-protein phosphatase non-receptor type substrate 1)
- mcoln1 (mucolipin TRP cation channel 1)
- mcoln3 (mucolipin TRP cation channel 3)
- mfsd8 (major facilitator superfamily domain containing 8)
- MGC69309 (MGC69309 protein)
- mhc2-daa (major histocompatibility complex, class II, DA alpha)
- mhc2-dab (major histocompatibility complex, class II, DA beta)
- mhc2-dcb (major histocompatibility complex, class II, DC beta)
- mhc2-dma (major histocompatibility complex, class II, DM alpha)
- scarb2 (scavenger receptor class B member 2)
- slc38a9 (solute carrier family 38 member 9)
- sppl2a (signal peptide peptidase like 2A)
- tmem44 (transmembrane protein 44)
- tmem79 (transmembrane protein 79)
- XB5947741 (novel protein similar to pqlc2)

Shown not to apply (1):
- mcoln2 (mucolipin TRP cation channel 2): is active in, IBA

Further genes annotated to more specific terms (3):
rab30, rab39b, vps39

Identifier: GO:0005765
Synonyms: lysosome membrane
Parent terms: is a lytic vacuole membrane; part of lysosome
Child terms with annotated genes: endolysosome membrane (1); cytoplasmic side of lysosomal membrane (5); cytolytic granule membrane (1); autolysosome membrane (2); lysosomal HOPS complex (1)
